Compound: PD090363
Species: Homo sapiens
Database: Probes & Drugs

Targets (10):
- ADRA1B (adrenoceptor alpha 1B): biochemical pActivity 7.48
- DRD1 (dopamine receptor D1): biochemical pActivity 5.97
- ADRA1D (adrenoceptor alpha 1D): biochemical pActivity 7.48
- ADRA2C (adrenoceptor alpha 2C): biochemical pActivity 5.87
- HTR2C (5-hydroxytryptamine receptor 2C): biochemical pActivity 8.89
- ADRA1A (adrenoceptor alpha 1A): biochemical pActivity 7.48
- HTR1A (5-hydroxytryptamine receptor 1A): biochemical pActivity 7.41
- ADRA2A (adrenoceptor alpha 2A): biochemical pActivity 5.87
- ADRA2B (adrenoceptor alpha 2B): biochemical pActivity 5.87
- HTR2A (5-hydroxytryptamine receptor 2A): biochemical pActivity 5.0
